Gene list: generalized hyperpigmentation
Species: Homo sapiens
Database: Harmonizome dataset HPO Gene-Disease Associations
Link: http://compbio.charite.de/hpoweb/showterm?id=HP:0007440
Set type: phenotype
Association: gene-phenotype associations by mapping disease genes to disease phenotypes
Measurement: association by data aggregation

Genes (28):
- TINF2 (TERF1 interacting nuclear factor 2)
- DKC1 (dyskerin pseudouridine synthase 1)
- LYST (lysosomal trafficking regulator)
- PPOX (protoporphyrinogen oxidase)
- CPOX (coproporphyrinogen oxidase)
- HRAS (HRas proto-oncogene, GTPase)
- GMPPA (GDP-mannose pyrophosphorylase A)
- MYO5A (myosin VA)
- AAAS (aladin WD repeat nucleoporin)
- ALDH3A2 (aldehyde dehydrogenase 3 family member A2)
- HAMP (hepcidin antimicrobial peptide)
- MAP2K2 (mitogen-activated protein kinase kinase 2)
- KRAS (KRas proto-oncogene, GTPase)
- RTEL1 (regulator of telomere elongation helicase 1)
- SLC40A1 (solute carrier family 40 member 1)
- MAP2K1 (mitogen-activated protein kinase kinase 1)
- PTEN (phosphatase and tensin homolog)
- INSR (insulin receptor)
- BRAF (B-Raf proto-oncogene, serine/threonine kinase)
- HFE (homeostatic iron regulator)
- TERT (telomerase reverse transcriptase)
- GNAS (GNAS complex locus)
- AKT1 (AKT serine/threonine kinase 1)
- TP63 (tumor protein p63)
- GJB6 (gap junction protein beta 6)
- PAX6 (paired box 6)
- AIP (AHR interacting HSP90 co-chaperone)
- HJV (hemojuvelin BMP co-receptor)
